Gene set: Sclerosis
Species: Homo sapiens
Database: Harmonizome dataset DisGeNET Gene-Phenotype Associations
Link: https://www.disgenet.org/browser/0/1/0/C1851714
Set type: phenotype
Association: gene-phenotype associations curated from genetic association studies
Measurement: genetic association by data aggregation from genome-wide association and other genetic association studies

Genes (33):
- LAMB2 (laminin subunit beta 2)
- SETBP1 (SET binding protein 1)
- CCL26 (C-C motif chemokine ligand 26)
- AMER1 (APC membrane recruitment protein 1)
- VTN (vitronectin)
- CXCL9 (C-X-C motif chemokine ligand 9)
- TIMP1 (TIMP metallopeptidase inhibitor 1)
- WRN (WRN RecQ like helicase)
- RPS6KA2 (ribosomal protein S6 kinase A2)
- TSC1 (TSC complex subunit 1)
- ITGB1 (integrin subunit beta 1)
- IL1B (interleukin 1 beta)
- SIK3 (SIK family kinase 3)
- ANKH (ANKH inorganic pyrophosphate transport regulator)
- NOS1 (nitric oxide synthase 1)
- TGFB1 (transforming growth factor beta 1)
- LBR (lamin B receptor)
- CREB1 (cAMP responsive element binding protein 1)
- WT1 (WT1 transcription factor)
- HSPA4 (heat shock protein family A (Hsp70) member 4)
- CDK5R1 (cyclin dependent kinase 5 regulatory subunit 1)
- GZMB (granzyme B)
- PRNP (prion protein (Kanno blood group))
- IL1RN (interleukin 1 receptor antagonist)
- AOC3 (amine oxidase copper containing 3)
- PTGS2 (prostaglandin-endoperoxide synthase 2)
- FLNA (filamin A)
- EIF2S1 (eukaryotic translation initiation factor 2 subunit alpha)
- ITGA3 (integrin subunit alpha 3)
- ADM (adrenomedullin)
- NOTCH3 (notch receptor 3)
- TSC2 (TSC complex subunit 2)
- NGLY1 (N-glycanase 1)
